positive regulation of RNA splicing
Gallus gallus, Gene Ontology annotations

Any process that activates or increases the frequency, rate or extent of RNA splicing.

Identifier: GO:0033120
Parent terms: is a positive regulation of gene expression; is a regulation of RNA splicing
Regulates: positively regulates RNA splicing
Child terms with annotated genes: positive regulation of mRNA splicing, via spliceosome (7)
Aspect: biological process
Evidence codes: IBA biological aspect of ancestor; IEA electronic annotation; ISS sequence or structural similarity

Genes annotated directly (3):
- RBM22 (RNA binding motif protein 22): involved in, IEA; ISS
- HABP4 (hyaluronan binding protein 4): involved in, IBA; IEA; ISS
- DYRK1A (dual specificity tyrosine phosphorylation regulated kinase 1A): involved in, IBA

Genes annotated directly: involved in, IEA (9):
ERN1 ERN2 FAM120C HNRNPLL PIK3R1 RBM20 SETX SRSF1 ZPR1

Further genes annotated to more specific terms (7):
CELF4, NUP98, PRDX6, RPS6KB1, SNW1, THRAP3, TRA2B
